Organism: Mus musculus
Source: MSigDB 2026.2.Mm, Mammalian Phenotype Ontology

Members (80):
- Abcb1a (ATP-binding cassette, sub-family B member 1A)
- Adcy9 (adenylate cyclase 9)
- Adgrg3 (adhesion G protein-coupled receptor G3)
- Ash1l (ASH1 like histone lysine methyltransferase)
- Bhlhe40 (basic helix-loop-helix family, member e40)
- Btla (B and T lymphocyte associated)
- Btn2a2 (butyrophilin, subfamily 2, member A2)
- Cabin1 (calcineurin binding protein 1)
- Cacnb4 (calcium channel, voltage-dependent, beta 4 subunit)
- Ccl2 (C-C motif chemokine ligand 2)
- Ccr4 (C-C motif chemokine receptor 4)
- Ccr5 (C-C motif chemokine receptor 5)
- Ccr7 (C-C motif chemokine receptor 7)
- Cd22 (CD22 antigen)
- Cd274 (CD274 antigen)
- Cdkn1a (cyclin dependent kinase inhibitor 1A)
- Clec4a2 (C-type lectin domain family 4, member a2)
- Cmah (cytidine monophospho-N-acetylneuraminic acid hydroxylase)
- Cyld (CYLD lysine 63 deubiquitinase)
- Dlk1 (delta like non-canonical Notch ligand 1)
- Dusp4 (dual specificity phosphatase 4)
- Efhd2 (EF hand domain containing 2)
- Fas (Fas cell surface death receptor)
- Fasl (Fas ligand)
- Fcgr2b (Fc receptor, IgG, low affinity IIb)
- Fcrla (Fc receptor-like A)
- Fcrlb (Fc receptor-like B)
- Flg (filaggrin)
- Foxp3 (forkhead box P3)
- Gabpb2 (GA repeat binding protein, beta 2)
- Gadd45a (growth arrest and DNA-damage-inducible 45 alpha)
- Gpr132 (G protein-coupled receptor 132)
- H2-Oa (histocompatibility 2, O region alpha locus)
- Ifit2 (interferon-induced protein with tetratricopeptide repeats 2)
- Ifng (interferon gamma)
- Igha (immunoglobulin heavy constant alpha)
- Ighg1 (immunoglobulin heavy constant gamma 1 (G1m marker))
- Ikzf3 (IKAROS family zinc finger 3)
- Il10 (interleukin 10)
- Il13ra1 (interleukin 13 receptor, alpha 1)
- Il2 (interleukin 2)
- Il2ra (interleukin 2 receptor, alpha chain)
- Il2rb (interleukin 2 receptor, beta chain)
- Il6st (interleukin 6 signal transducer)
- Jak1 (Janus kinase 1)
- Lat (linker for activation of T cells)
- Lax1 (lymphocyte transmembrane adaptor 1)
- Lyn (Lyn proto-oncogene, Src family tyrosine kinase)
- Map4k5 (mitogen-activated protein kinase kinase kinase kinase 5)
- Mbl1 (mannose-binding lectin (protein A) 1)
- Mir150 (microRNA 150)
- Myd88 (myeloid differentiation primary response gene 88)
- Nfatc2 (nuclear factor of activated T cells, cytoplasmic, calcineurin dependent 2)
- Nfkb1 (nuclear factor of kappa light polypeptide gene enhancer in B cells 1, p105)
- Nfkbie (nuclear factor of kappa light polypeptide gene enhancer in B cells inhibitor, epsilon)
- Niban3 (niban apoptosis regulator 3)
- Pkn1 (protein kinase N1)
- Ppia (peptidylprolyl isomerase A)
- Prkcd (protein kinase C, delta)
- Pstpip2 (proline-serine-threonine phosphatase-interacting protein 2)
- Ptpn22 (protein tyrosine phosphatase, non-receptor type 22 (lymphoid))
- Rasgrp1 (RAS guanyl releasing protein 1)
- Retnla (resistin like alpha)
- Retnlb (resistin like beta)
- Rgs13 (regulator of G-protein signaling 13)
- Rnf128 (ring finger protein 128)
- Sema4b (sema domain, immunoglobulin domain (Ig), transmembrane domain (TM) and short cytoplasmic domain, (semaphorin) 4B)
- Stat6 (signal transducer and activator of transcription 6)
- Tank (TRAF family member-associated Nf-kappa B activator)
- Tcirg1 (T cell, immune regulator 1, ATPase, H+ transporting, lysosomal V0 protein A3)
- Tnfrsf13b (tumor necrosis factor receptor superfamily, member 13b)
- Tnfrsf21 (tumor necrosis factor receptor superfamily, member 21)
- Tnfsf10 (tumor necrosis factor (ligand) superfamily, member 10)
- Tnfsf13 (tumor necrosis factor (ligand) superfamily, member 13)
- Tnip1 (TNFAIP3 interacting protein 1)
- Traf3ip2 (TRAF3 interacting protein 2)
- Uxs1 (UDP-glucuronate decarboxylase 1)
- Zap70 (zeta-chain (TCR) associated protein kinase)
- Zc3h12a (zinc finger CCCH type containing 12A)
- Zscan10 (zinc finger and SCAN domain containing 10)

Gene set: MP_INCREASED_IGG1_LEVEL
greater than normal immunoglobulin class G1 level
Exact source: MP:0008499
